Kat2a (K(lysine) acetyltransferase 2A)
Mus musculus, ChIP-Atlas target genes

Method: ChIP-seq peaks within 1 kb of the transcription start site, averaged over public experiments; at most 1,000 genes are listed

Genes ranked by mean peak score (1000):
Phb1, 9430015G10Rik, Tmem94, Clpb, Calcoco1, Ogt, Nudt13, Chmp4b, Katnb1, Zscan22, Zfp689, Fyco1, Ap2m1, Nedd8, Gmpr2, Tmem115, Crebl2, Usp5, Cdca3, Mmachc, Ccdc163, Ifrd2, Med24, Ddx23, Ogfod1,
Nudt21, Zfp189, Mrpl50, Pprc1, Fam185a, Ccdc146, Vcpip1, Gspt1, Slc35b4, Ncdn, AU040320, Cwc22, Dync1i2, Tsnaxip1, Ranbp10, Pafah2, Prcc, Chchd3, Mtf2, Smarcal1, Gtpbp2, Fbxo48, Rab29, Tsc1, Sirt2,
Nfkbib, Dmac1, Nmt1, Nop14, Grk4, Ptprf, Tepsin, Ndufaf8, Cltc, Btrc, Gtf2h4, Cdca8, Airim, Gnb2, Slmap, Zfyve1, Nprl2, Cyb561d2, Unk, Snx16, Dffa, Sympk, Foxa3, Timm21, Fbxo15,
Ciao3, Clec16a, Banp, Ints9, Hmbox1, Fastkd1, Zfp691, Chchd6, Ccp110, Fem1a, Tcf3, Kif2c, Zcchc8, Ap2s1, Smpd3, Flad1, Kbtbd7, Rps26, Pnkd, Pemt, Aamp, Tmem43, Chchd4, Pierce2, Ccpg1,
Ncln, Ist1, Gatb, St3gal2, Phf12, Scrib, Fdps, Calm1, Rcc1l, Os9, Pnisr, Wbp2, Usp31, Usp48, Sf3b2, Nudcd1, Eny2, 1110004F10Rik, Ndufs2, Cep128, Sp2, Cdk5, Ppp6c, Wdr46, Pfdn6,
Tmem160, M6pr, Cic, Rabac1, Bod1, Vipas39, Ahsa1, Ubb, Ctu1, Snx17, Eif2b4, Dhx33, Aplf, Kat7, Desi2, Togaram1, Klhl28, Zranb3, R3hdm1, Mrpl19, Max, Slx4ip, Mkks, Psmb6, Gpank1,
Csnk2b, Xab2, Pet100, Timm13, Cox7c, Rps21, Pigu, Rpl27, Evi5l, Cnot1, Csnk1d, Rangap1, Qtrt2, Ccdc191, Ccdc174, Invs, Erp44, Ing4, Kmt5b, N4bp2l2, Krr1, Rbl2, Bub3, Sharpin, Maf1,
Ctnnbl1, Utp11, Vrk1, Cdk5rap2, Armc1, Nutf2, Gabpb2, Enkd1, 4933405L10Rik, Wdpcp, Mdh1, Calr3, 1700030K09Rik, Bicd2, Ric8b, Zfp933, Rpp30, Kmt2d, Nicn1, Snx27, Ca11, Ndc1, Gid4, Phf13, Snrnp200,
1810024B03Rik, Espl1, Adnp, Capn15, Atp5po, Commd9, Rpgrip1l, Fto, Tomm40, Abcf2, Zmat5, Uqcr10, Ctnnb1, Rab5c, Atxn2l, Zfp317, Smim11, Nup153, Zdhhc14, Pcm1, Mrps22, Abhd2, Ttc13, Arv1, Cbr4,
Ubqln4, Lamtor2, Ippk, Med27, Kdm5c, Psmd4, Josd2, Tmem101, 1700008O03Rik, Zfp729a, Hsph1, Zbtb7a, Rcan1, Snw1, Hbp1, Calm3, Ndufb5, Mrpl47, Fbxo46, Morf4l1, Zdhhc16, Exosc1, Cd2bp2, Tmem11, Psmb5,
Cdc45, Tnfaip1, Ift20, Zfp335, Tfeb, Ccdc77, Hikeshi, Ap1g1, Zfp949, Gpr108, Psma2, Mrpl32, Zfp174, Skic3, Arsk, Rps5, Rab5b, Wnk1, Ndufa3, Zc3h6, Cfdp1, Atf4, Gfus, Top2a, Lrrc51,
Psmd7, Haus6, Timm22, Zc3h11a, Zbed6, Retsat, Elmod3, Cant1, Nfatc2ip, Clp1, Tob2, Srprb, Ormdl3, Snx12, Serpini1, Pdcd10, Lcorl, Tmem258, Fen1, Gtse1, Txnl4b, Dhx38, Zscan2, Mff, Tom1l2,
Drc3, Spc25, Prmt5, Ttc41, Hsp90b1, Tyw2, Rfx1, Zcwpw2, Azi2, Arhgap19, Polrmt, Tssc4, Ctdp1, Mcm3, Smug1, Pde6d, Nxt1, Cops7b, Stau1, Hexim2, Knl1, Atp5f1b, Stk25, Itpr1, Scaf1,
Zfp738, Med6, Zfyve19, Dnajc17, Rpl6, Zwilch, Rpl4, Ndufs8, Snrnp70, Exoc4, Opa1, BC003965, Edem3, Iftap, Erdr1x, Sdccag8, Cep170, Slc39a9, Nars1, Erh, Rpia, Bcl2l12, Ralbp1, Xrra1, Spcs2,
Zfat, Dcps, Ubc, Naa60, Thyn1, Specc1, Acad8, Zfyve26, Rad51b, Ppme1, C2cd3, Wasf1, Cdc40, Rptor, Wapl, Mis12, Derl2, Kdm4d, Cwc15, Fmc1, Rttn, Trmt10b, Ing3, Ccng2, Trip12,
Fbxo36, Mrpl34, Abhd8, Zfp513, Cradd, Sfxn5, Nfxl1, Palb2, Dctn5, Clcn7, Mef2a, Rpp40, Vps50, Tfpt, Prpf31, Hscb, Chek2, Atp5f1e, Prmt6, Ado, Kdm5a, Eri3, Eif2ak3, Cycs, Bet1,
Ilf2, Sel1l, Nf2, Tmx2, Med19, Rps3, Lcmt1, Fam168a, Psmc4, Zbtb17, Katnal1, Prpf19, Rpf1, Snrpc, Peak1, Hmg20a, Lrrc45, Cenpx, Pkm, Shld1, Mfn2, Zfp180, Mrpl44, Polg, Rbl1,
Ssr2, Tial1, G3bp1, Terf2, Nbr1, Brca1, Tmem129, Tacc3, Tmem245, Oscar, Polr1b, Kmt2a, Alkbh8, Htra2, Kbtbd8, Gipc1, Prorp, Psmd3, Bub1b, Spink10, Fbxo38, Tubd1, Rps6kb1, Zfp607b, Zfp369,
Prpf4, Cdc26, Tpgs1, Ggps1, Arid4b, Vps41, Rpa2, Rpl8, Spsb3, Nubp2, Zfp46, Naa38, Cyb5d1, Cog3, Ccdc88a, Ppp2r5b, Ipo13, Edem2, Zzef1, Dtx2, Cyb5d2, Polq, Trak2, Ccz1, Clpp,
Sec11c, Rnf5, Cc2d1a, Brme1, Kpnb1, Rpl34-ps1, Rpl34, Zfp661, Ulk2, Tfap4, Gsk3a, Suclg1, Lta4h, Eif2s2, 2210016L21Rik, Dcaf1, Pus3, Ddx25, Psmd11, Tcerg1, Gps2, Scrn3, Cirsr, Zswim3, Acot8,
Inip, Pogz, Nrde2, Mitf, Eloc, Kctd9, Cdca2, Ttc1, Osbp, Zfp90, Zfp143, Srfbp1, Ndufv1, Rrs1, Dpm2, Atad2, Pnpla6, Thoc6, Hcfc1r1, Trp53rkb, Sec61a1, Mrpl12, Tomm7, Ccdc22, Prkcsh,
Odad3, Psmd10, Farsa, Atg4a, Slc25a19, Map3k10, Cfap418, Smim30, Gbf1, Smim13, Rexo2, Trub1, Rad51, Prim1, Ankhd1, Wdr75, Rrm1, Rdh14, Ppih, Ndufs7, Zfc3h1, Thap2, Acp2, Rpl18a, Mvb12a,
Dpm3, Wtap, Ints1, Ctnna3, Fbxw11, Rab30, Etfdh, 4930579G24Rik, Sphk2, Rpl18, Dpagt1, Fcf1, Arel1, Gpkow, Rnaseh2c, Pacc1, Nsun5, Ssr3, Cpap, Aacs, Mettl3, Zmat2, Fam193a, Scnm1, Lysmd1,
Tonsl, Sec23ip, Kdm3a, Mapkapk5, Dnm2, Ywhag, Aph1a, Rps7, Fbf1, Ess2, Tpr, Rab11a, Odr4, Gtf2i, Phb2, Gtpbp8, Emg1, Ccni, 2010109A12Rik, Tut1, Thrap3, Tmem214, Ndufs1, Klhl24, Eef1b2,
Yipf2, Timm29, Ube2j2, Mrps25, Calm2, Mettl26, Sdhaf3, Zfp780b, Eaf2, Ap5s1, Aars2, Thap11, Psmf1, C87436, Fbxo9, Cilk1, Zfp94, Ppp1r7, Pask, Tmem33, Rab1a, Gmppa, Setmar, Zfp384, Gprasp1,
Armcx5, Traf7, Rps20, Pcbp2, Rubcn, Pank3, Ciao2a, Tmem127, Ciao1, Dnm1l, Pabpn1, Ccdc124, Rpl29, Snrpf, Psmc5, Nfe2l1, Ftsj3, Dnajc11, Poc1a, Ift88, U2af1l4, Psenen, Vezt, Fgd6, Wdr59,
Snrnp27, Haus1, R3hcc1l, Immt, Atp5mc1, Zfp457, Slc9a1, Ifrd1, Unc50, Coa5, Fbxl18, Utp23, Eif4a3, Dedd, Pa2g4, Klhdc4, Fam53c, Sirt4, Exosc4, Stt3a, Gm5165, Kctd5, Ndufa10, Hnrnpc, Ppcdc,
Nlk, Spef1, Eapp, Pigm, Cops8, B3galnt2, Lman2, Rpl26, Notch2, Ipo7, Dus3l, Rpl9, Lias, Cdc25a, Ushbp1, Babam1, Ube3c, Stip1, Got1, Zfp687, Zfp84, Srsf7, Dcaf7, Smn1, Taf6,
Cnpy4, Atf6b, Tbcd, Sp1, Lrwd1, Alkbh4, Trmt1l, Swt1, Cbx1, Zfp354c, Luc7l, Aak1, Pan2, Xndc1, Rnf121, Srsf1, Shoc2, Bbip1, Zfp60, Akirin2, Phlpp1, Khsrp, Dffb, Cep104, Slc39a3,
Cfap20, Timm10, Nup35, Ap2a1, Tmco1, Sf3b5, Creld2, Alg12, Adrm1, Mtr, Tcf12, Tmem161a, Zfp940, Pex7, Psmb3, Sass6, Rnf26, Psmc3, Plekhg2, Skic2, Nelfe, Dnajc19, Gdi1, Zfpl1, Cdca5,
Pcnx3, Map3k11, Cand1, Zfp952, Zfp672, Sh3bp5l, Trim45, Naa20, Lrrc8a, Jtb, Ubxn4, Adat1, Alg14, Rpl15, Nkiras1, Hsbp1, Abcb8, Abl1, Coa8, Bag5, Cdk9, Cdk19, Tbc1d8b, Cdc34, Zfp759,
Tyk2, Igbp1, Wdfy2, Neurl4, 2810408A11Rik, Fam161b, Coq6, Znhit3, Osbpl11, Fbxo31, Serbp1, Kif13b, Sil1, Rad1, Brix1, Nelfa, Sesn1, Cep57l1, Fcsk, Tmed9, Ndufb7, Atg101, Ubl7, Cnep1r1, Mettl25,
Ccdc59, Pibf1, Otud4, Dph2, Dis3, Cdc6, Rbm27, Mtpap, Mcrs1, Glrx5, Trap1, Nucb1, Tti2, Cherp, Wrnip1, Phf23, Mrpl21, Ighmbp2, Mars1, Trmt10a, Mttp, Hsd17b4, Zfp954, Rpl23a, Cnot10,
Tmem147, Nup214, Cstf1, Aurka, Syt3, Ltn1, Praf2, Zc3h10, Ska2, Prr11, Nuf2, Nudt2, Kif24, Cox7a2, Tmed10, Dph5, Ddx47, Ddx39b, Zfp128, Rps3a1, Mrpl20, Pold3, Dhx8, Dcaf15, Hsp90ab1,
Snrpe, Fam149b, Ecd, Golph3l, Nap1l4, Gba1, Mrpl11, Ankrd54, Nip7, Cog8, Cnot2, D5Ertd579e, Prpsap1, Srp19, Armh3, Taco1, 9130401M01Rik, Pik3c3, Kpna3, Exo1, Nup205, Lemd2, Dhx30, Zfyve21, Xrcc3,
4833439L19Rik, Rpl11, Ubr2, Mcm7, Ap4m1, Tpx2, Tmod3, Sfswap, Rps17, Slirp, Nrp, Exoc7, Alkbh1, Rps15, Prkci, Tcof1, Ube4a, Zfp748, Nop10, Naca, Rpl23, Zfp518a, Recql, Gtf2h3, Golt1b,
Eif2b1, Daam1, Wdr53, Fbxo45, Lztr1, Lasp1, Elp6, L3mbtl2, Adipor2, Pex12, Tomm22, Sacm1l, Oxa1l, Ube2c, Tatdn3, Nsl1, Eif3l, Erlec1, Asb3, Irf2bp1, Ubr4, Tbck, Ndufa9, Aimp1, Ppil2,
Gemin6, Znfx1, Ccnt1, Ppil3, Nif3l1, Fntb, Adck1, Bod1l, Kdm5d, Acbd5, Mrpl24, Iqgap3, Abraxas2, Tmed2, Hars2, Hars1, Rbm25, Rad18, Larp4, Slc27a4, Rhbdd2, Cxxc1, Rps6, Eif3c, Sar1b,
Tcp1, Pten, Mrpl18, Klhdc8b, Ccdc71, Dnajb6, Myg1, Atp5f1a, Kmt5c, C9orf72, Rpl38, Prune1, Mindy1, Rnf10, Zfp146, Prrg2, Nosip, Sugp1, Mau2, Dnlz, Ppp1r12b, Kat8, Bbs9, Cpsf1, Map2k6,
Wdcp, Rpl7a, Med22, Matcap2, Trim23, Trappc13, Shld3, Letm1, Nop58, Wdr45b, Poc5, Exosc2, Ccdc126, Kat2a, Tom1, Trpc4ap, Ccdc90b, Dld, Hexim1, Tsc2, Nthl1, Anp32e, Mrps33, Thoc3, Dync2i2
